Gene list: MP:0009549 decreased platelet aggregation
Species: Mus musculus
Database: Enrichr library MGI Mammalian Phenotype 2017
Set type: genes associated with a phenotype

Genes (46):
Capn1 Pik3cg P2ry12 Itga2b Mertk Emilin1 Fermt3 F11 Cd40 Tec Fga Gnaq Lcp2 Gnaz Plcg2 Ranbp10 Clic1 Clec1b Fads2 Gas6 Pik3cb Stim1 Abcg5 Cd40lg Pik3c2a
Treml1 P2ry1 Rab27a Dtnbp1 Itga2 Tbxas1 Vps33a F2 Entpd1 Inpp5d Pld1 Rab27b Pear1 Ptpn9 Fgg Emilin2 Lat Scube1 Rasgrp2 Ap3d1 Bloc1s6
